microRNA set: COP9 signalosome (GO:0008180)
Species: Rattus norvegicus
Database: miEAA, GO Annotations indirect mature

microRNAs (1):
rno-miR-19b-3p
